lamivudine
Homo sapiens, Harmonizome dataset GeneRIF Biological Term Annotations

Set type: biological term
Association: gene-biological term associations from literature-supported statements describing functions of genes
Measurement: association by literature curation

Genes (7):
- GPT (glutamic--pyruvic transaminase)
- HLA-DQA1 (major histocompatibility complex, class II, DQ alpha 1)
- HLA-DRB1 (major histocompatibility complex, class II, DR beta 1)
- IFNG (interferon gamma)
- SLC22A1 (solute carrier family 22 member 1)
- SLC22A2 (solute carrier family 22 member 2)
- TNF (tumor necrosis factor)
